regulation of bone development
Homo sapiens, miEAA, miRPathDB GO Biological process mature

microRNAs (6):
- hsa-miR-182-5p
- hsa-miR-200b-3p
- hsa-miR-200c-3p
- hsa-miR-223-3p
- hsa-miR-29b-3p
- hsa-miR-92a-1-5p
